Disease: immunodeficiency 119
Species: Homo sapiens
Database: GenCC gene-disease validity submissions
Identifier: MONDO:0970993

Genes (1):
- ICOSLG (inducible T cell costimulator ligand): limited (autosomal recessive, Ambry Genetics); moderate (autosomal recessive, PanelApp Australia) PMID:30498080 PMID:31532372
